Transcription factor: ZNF479 (zinc finger protein 479)
Species: Homo sapiens
Database: ChEA3 tissue library, adipose
Content: genes co-expressed with the factor in samples of this tissue

Co-expressed genes (300):
MTATP6P17, CBLL2, OR6C3, KRTAP26-1, OR2T11, NXPE2P1, OR7A3P, OR8B3, CYP2G2P, FRG2LP, OR7E8P, RP11-1003J3.1, OR52W1, ACTR3BP2, OR4A16, WASF5P, RP11-186O14.7, SPANXN5, LL22NC03-22A12.9, PLCE1P1, RP11-326I11.1, OR51H1, OR7E103P, RP11-321E2.8, OR2M7,
SLC25A20P1, AKAP4, SIGLEC29P, RP11-769N21.2, OR4F13P, TNP1, AC005040.3, OR52B1P, MTCO2P18, HNRNPA3P10, MTND6P2, RP11-629O19.1, HTR3D, OR2L2, OR4K11P, OR5AM1P, RP11-313I2.5, USP17L9P, OR5BH1P, OR2T7, PRSS59P, KRTAP15-1, OR5G4P, MTND1P22, MAPK6P4,
SLC25A6P5, RP11-173M1.3, GJA10, MTND5P8, CAPNS1P1, CYP4A22, CTD-2302A16.2, RNF223, OR1AA1P, MTND5P30, MTND4P10, OR1J1, OR2T6, USP17L15, NLRP13, OR7A10, LELP1, FAM27E4, ANKRD62, OR1D5, KRT3, OR56A5, CHST9, OR8G2P, PRAMEF30P,
OR2D2, HNRNPA3P6, NPM1P27, MTATP6P4, NEUROD4, PRR13P7, OR52M1, OR7E1P, NF1P9, GABRA6, MTND1P28, RP11-340M11.1, ACTG1P19, OR8D2, OR2AP1, VSIG1, OR7D4, RP5-905H7.7, TCEAL5, RP11-497J7.1, KLF2P1, OR6C4, FAM166AP6, RP13-238N7.2, MTCYBP28,
MGAT2P1, MTND4P30, RIPPLY2, LIM2, DMP1, OR5M6P, AP000705.6, MTND5P7, EIF4BP4, RPL30P10, AC124944.4, OR51A2, RBPJP6, OR2AT2P, CTC-463N11.1, RP11-107P7.6, OR8L1P, SLC24A5, AC073869.2, OR4S1, KCTD9P3, RP1-62D2.4, MORC4, RP11-339B9.1, KCNN1,
NXF4, YBX1P7, RP11-613G13.1, DAND5, OR8B8, IDO2, OR4D1, ELMOD1, RP11-509P12.1, OR5F2P, OR4D9, SLC19A4P, OR52U1P, STARP1, MTND2P19, CNTNAP5, WNT9B, SLC16A14P1, OR52E8, PRR27, CFAP53P1, RP11-391J13.1, RP11-747H12.1, SLC20A1P2, MTCO2P7,
RP11-424E7.6, MOBP, TDRD12, OR5M12P, PAICSP4, ADAM29, OR8G3, MED15P7, RP11-231P20.2, GNRHR2, GLOD5, SNTN, OR10C1, BCL2L15, CRX, OR2T33, ORC4, OR7E110P, BSX, FTO, AC110926.4, RP4-801G22.2, PCDH11Y, SERBP1P4, MTND2P12,
ITPRID1, OR2M3, ACBD7, RP11-313I2.10, GSG1, RP11-93M12.1, NPB, AC111200.2, MTND5P27, RP11-154D9.1, ZNF734P, MTCO1P11, SALL4P2, CFAP54, ELL2P3, RP11-1217F2.21, CYSLTR1, SULT1B1, GABRB2, AC073072.6, ADAMTSL3, KPNA5, SLCO1A2, OR2T4, TP53TG3HP,
CASP14, RP11-93I21.2, KIR3DL3, PRAMEF27, RP5-1046G13.2, PRNT, OR4R2P, OR2T10, TBC1D8B, E2F3P2, RP11-153M7.3, MAST1, GPX5, OR6T1, RP11-1217F2.9, TBC1D3P1, GARIN2, BCAS2P3, RP11-104H15.12, MTCYBP11, FAR2P1, STAC2, FUT9, MTCO3P17, OR7E160P,
HERC2P5, MYT1L, HERC2P8, MTCO2P25, RP11-572H4.1, RP11-255B23.1, OTOL1, AC074019.2, ASTN2, MTCO3P45, MTCO1P1, RP11-54D18.4, CCDC27, MTND4P1, SVOPL, HHLA2, C4orf36, OPHN1, TEX47, HNRNPA1P24, SIAH3, CLNK, MTND2P7, TMEM45A, SLC9A4,
OR5BB1P, OR1A2, DCDC1, KIAA1328, RP11-189G24.2, ANKRD26P2, OR10H5, GOLGA6L6, RP11-1137G4.5, OR2H2, FUT3, PIWIL3, BLOC1S6, ZNF556, AC012513.4, IGKV3OR22-2, H2AC1, SLC6A5, TMEM182, MAS1, OR7A1P, MTND5P19, PRR23B, AL354828.2, EIF3EP2,
CUBNP2, SFTPB, AOX2P, RASSF6, RP11-315O8.1, LRRC52, LRRK1, KRT18P13, ITIH6, HMGB1P25, OR52B2, FSIP2, ANKRD30B, GPR82, OR5B17, CACNG3, PSG2, OR4C4P, PRAMEF32P, RASEF, RP11-212J19.1, RP11-294C11.7, AC006326.3, MSANTD1, CTD-2501B8.1
